Organism: Homo sapiens
Source: Harmonizome dataset DisGeNET Gene-Disease Associations
Set type: disease
Association: gene-disease associations curated from genetic association studies
Measurement: genetic association by data aggregation from genome-wide association and other genetic association studies

Genes (18):
HLA-DRB1, ITGAM, TNF, HP, TNFRSF1A, VIP, SNAP25, RBM45, PMP22, CTAG1A, EDN1, PTGDS, CTAG1B, HSPA4, CST3, NOD1, NOD2, ICAM1

Set: Acute Inflammatory Demyelinating Polyneuropathy
Link: https://www.disgenet.org/browser/0/1/0/C4551910
